# PMC5884424-NIHMS74384-supplement-Supplementary Table 11.Xlsx-Deg MEP Vs HSC up-Unnamed 0

Organism: Homo sapiens
Source: Enrichr library Rummagene signatures
Set type: gene sets mined from supplementary tables of open-access papers
Resource: https://rummagene.com/

Labelled up (534):
AAAS, ABCF2, ABCF2-H2BK1, ABCG2, ABRACL, ACAA2, ACADM, ACLY, ACTB, ADD2, ADSL, AHCY, AHSA1, AIFM1, AK4, AK4P3, ALDH1B1, ALDOA, ALG8, ALOX5AP, AMHR2, AMMECR1, ANK1, ANKRD35, ANKRD50,
ANP32E, ANXA1, APOBEC3B, APOBEC3D, APOBEC3F, APOBEC3G, APOBEC3H, APOC1, ARHGAP42, ASF1B, ASH2L, ASPM, ATAD5, ATG4C, ATIC, ATOX1, ATP5F1A, ATP5F1B, ATP5MC1, ATP5MC3, ATP5MF, ATP6V1D, ATXN10, AURKA, AURKB,
AVPI1, B4GALT2, BANF1, BCCIP, BCS1L, BIRC5, BRCA1, BRI3BP, BRIP1, CA1, CACYBP, CALM2, CAT, CCNF, CCNG1, CCNQ, CCT2, CCT4, CCT5, CCT6A, CCT7, CCT8, CD36, CD38, CD40LG,
CDC123, CDC25A, CDC45, CDC5L, CDC6, CDK1, CDK6, CDK8, CENPK, CENPM, CENPP, CENPU, CENPW, CEP55, CFL1, CHEK2, CIAPIN1, CKS1B, CLEC12A, CLSPN, CNKSR2, CNRIP1, COPS3, COPS5, COX8A,
CPA3, CPB1, CPPED1, CRACD, CTNNBL1, CTPS1, CTSW, CWC27, CXADR, CYCS, CYP2J2, DAD1, DAP3, DARS1, DBR1, DCAF13, DCTPP1, DDI2, DDIAS, DDX39A, DEPDC7, DHFR, DHFR2, DHRS9, DHX33,
DHX9, DKC1, DLGAP5, DMC1, DNAJC6, DNAJC8, DNMT1, DPAGT1, DRG1, DUSP10, DYNC2I2, DYNLL1, EBNA1BP2, ECHDC1, EIF2B1, EIF2S1, EIF4G2, EIF6, ERAL1, EREG, ERH, EXO1, EXOSC10, EXOSC5, EXOSC8,
FABP5, FABP5P3, FAM178B, FAM234B, FAM32A, FANCA, FBXO7, FDPS, FKBPL, FOXRED2, FRG1, FUCA1, GAPDH, GATA1, GCM1, GDI2, GEMIN8, GGCT, GINS1, GINS2, GLUL, GPI, GPX4, GTF3C4, GTF3C6,
GUSB, H2AZ1, HADH, HARS1, HAT1, HAUS1, HAUS6, HBB, HBD, HBS1L, HDC, HENMT1, HIGD1A, HLTF, HMBS, HMGB1, HMGB2, HMGB3, HMGN2, HMMR, HNRNPF, HNRNPR, HPGDS, HPRT1, HSPA8,
HSPA9, HSPD1, HSPE1, ILF2, IMP4, IMPDH2, ING5, INO80C, IPO5, ISY1, ISY1-RAB43, ITGA2B, JPT1, KARS1, KBTBD7, KCNH2, KEL, KIF14, KIF15, KIF20B, KIF23, KIF4A, KIF4B, KLHL27, KPNA2,
LAMTOR2, LAMTOR5, LAS1L, LDHA, LDHB, LEF1, LEPR, LHFPL2, LMBR1, LPCAT3, LRPPRC, LSM5, LY6G6C, LYPLA1, MAOA, MAP3K21, MAP4K4, MCCC1, MCM10, MCM2, MCM3, MCM4, MCM5, MCM6, MCM7,
MCM8, MDH1, MDH2, MED12L, MELK, MICAL2, MIIP, MINPP1, MIPEP, MLLT11, MND1, MPC2, MPDU1, MPHOSPH10, MPP1, MPV17L2, MRM3, MRPL13, MRPL15, MRPL18, MRPL22, MRPL36, MRPL40, MRPL51, MRPS10,
MRPS12, MRPS22, MRPS23, MRPS25, MRPS35, MS4A2, MS4A3, MTCH2, MTERF1, MTHFD2, MTHFS, MTRR, MUC1, MYBL2, MYL12A, MYL12B, MYL4, NAA20, NAA38, NASP, NAT1, NAT2, NCAPG, NCAPG2, NCAPH,
NCOA4, NDFIP2, NDUFA12, NDUFA5, NDUFAF1, NDUFB11, NDUFB6, NDUFB9, NDUFC2, NDUFC2-KCTD14, NDUFS6, NDUFS8, NECTIN1, NFE2, NIPSNAP3A, NIPSNAP3B, NME1, NNAT, NOLC1, NOP16, NOP56, NPL, NPM1, NUCLEOLIN, NUDT21,
NUP133, NUSAP1, NUTF2, ORC1, OSBPL9, P2RX5, PA2G4, PAG1, PAICS, PAK1IP1, PALB2, PARK7, PARPBP, PCCB, PCGF6, PCLAF, PCNA, PDCD4, PDHA1, PDHB, PEG3, PGD, PHB1, PIGW, PITPNM2,
PKIG, PLD1, PLEK, PLEKHA8, PLEKHA8P1, PLEKHJ1, PLIN2, PMP22, POGLUT3, POLD2, POLE2, POLE3, POLR1C, POLR1E, POLR2G, POP7, PPAT, PPBP, PPIA, PRDX2, PRDX3, PRKAG1, PRKDC, PSMA4, PSMB2,
PSMB7, PSMC3IP, PSMC4, PSMD11, PSMD14, PSMD2, PSMD4, PSMD8, PSMG1, PTH2R, PTMA, PTPN6, PUM3, PUS7, PYCR1, RAB3C, RABL3, RAD51, RAD51AP1, RAD54L, RAE1, RAN, RAP2B, RBL1, RBX1,
RFC2, RFESD, RGS18, RHAG, RMDN2, RMI2, RNASE6, RPA2, RPF2, RPL39L, RPN1, RPN2, RPP30, RPUSD3, RRM2, RTKN2, RUVBL1, RYR3, S100A4, SAMM50, SAYSD1, SDHD, SEC11A, SEPTIN7, SERPINB1,
SESN2, SF3A3, SH3PXD2B, SHCBP1, SHMT1, SKA3, SKP2, SLC12A6, SLC14A1, SLC24A3, SLC25A15, SLC25A19, SLC25A20, SLC25A5, SLC27A2, SLC40A1, SLC43A3, SLIRP, SMC3, SMIM13, SNRNP25, SNRPD1, SNRPE, SNW1, SOX4,
SPAG5, SPC24, SPCS2, SPTBN2, SRA1, SRP9, SRPRB, SSBP1, STAM, STIP1, STMN1, STOML2, STT3A, STXBP6, SUCLA2, SYNCRIP, TAF5, TAGLN2, TALDO1, TCF19, TDG, TFR2, TFRC, THBS1, TIMM17A,
TIMM8A, TIMM8B, TIPRL, TMBIM6, TMCO1, TMED2, TMEM106C, TMEM14B, TMEM14C, TMEM14DP, TMEM14EP, TMEM33, TMPO, TMX1, TMX2, TOMM22, TOR1A, TP53, TPI1, TPSAB1, TPSB2, TREML2, TRIB2, TRMU, TSFM,
TSN, TSPAN12, TSR1, TTC1, TTK, TUBA1B, TUBB, TXN2, TXNDC17, TYMS, UBE2C, UBE2L3, UBE2L5, UBE2N, UBE2NL, UBE2V2, UBL4A, UBR7, UHRF1, UQCR10, UQCRC2, UQCRQ, UROD, USP13, UTP11,
VDAC1, VDAC3, VRK1, XK, XRCC2, XRCC5, ZEB2, ZNF367, ZWINT

Study: PMC5884424
